Organism: Homo sapiens
Source: ChEA3 tissue library, liver
Content: genes co-expressed with the factor in samples of this tissue

Co-expressed genes (300):
KIF27 RP11-551L14.4 SLC71A3P INSL6 RP11-252A24.2 GTF2IP7 UHRF2P1 BMS1P2 RP11-458D21.5 LRP2BP RP11-381O7.3 PARGP1 ZNF19 DCP1A CASP8AP2 USP3 RP11-646I6.3 HAPSTR1 AC156455.2 CREB1 UBE2Q2P1 RAB40AL GNRHR HLA-L SMG1P6
RP11-572F4.1 SEPTIN7P6 DNM1P51 PUS7L SUGT1 UBE2Q2P2 CCDC150P1 RBBP4P2 ZC3H10 AC004381.8 NFATC3 EFCAB3 ZNF891 CA5B BP-2189O9.2 HMGN2P35 POLR1HASP HLA-DPB2 C2orf92 ADIPOQ KRT18P31 BMS1P4 GHRL SPECC1L-ADORA2A RP11-815J4.6
ZNF969P RP3-449O17.1 HMGN2P28 ZNF442 FAM184B GUSBP2 RP11-497H16.7 CSNK1G1 SPDYE18 NBPF1 BMS1P1 NUDT3 CC2D2B RBBP4P1 RP11-1023L17.1 SUGT1P2 RPL23AP34 CEP164P1 GAN CHRNB2 AKAP13 SUGT1P3 NKAPP1 ZNF267 SMAD1
ZNF518A RP11-100G15.12 RP11-231C14.6 SPDYE1 ZNF839P1 LINC00674 AC092835.2 XX-CR54.1 HNRNPA1P62 TUBAP4 PDZK1P1 ATCAY RRN3P2 PCBP3 AC016582.2 IFT38 SIGLEC10 TCL1B FBXL13 RPL13AP6 TAS2R12P ZNRF2P2 AC092798.2 OAZ3 ANKRD20A17P
CTB-20D2.1 CLCP1 CTD-2207L17.1 SIGLEC8 HMGB1P35 RP11-73B2.6 ULK4P2 VSTM2A ALG1L2 ZNF512 LRTM3 RP11-353N4.5 AC007389.1 MRPL35P3 CCDC200 CSNK2A3 PDPK2P PKD1L3 REP15 ZNF573 RP11-104G3.2 ENPP7P1 RP11-1277A3.2 RP11-206L10.8 VDAC1P8
RP1-37E16.12 CTC-250P20.2 RPL13P6 IDI2 RP11-343C2.9 OR2A1 MYH2 CSPG4P11 API5P2 PCBP2P1 RP3-454G6.2 BP-2171C21.2 TEX12 NT5C1B OR5AK1P CHFR TAOK1 STRIP1 RP11-576N17.3 CCDC179 PRIM2 NKX6-2 OR5BT1P PFN1P3 RP11-407P15.1
RP11-382B18.5 YTHDF3 CTD-2104P17.1 RPL18P10 RP11-123K3.4 RP11-403I13.4 RP13-228J13.10 ADRB3 RP11-274B21.13 RP11-15H20.8 AC130709.1 PRSS51 RP11-303G3.6 RP11-157L3.6 FAM91A1 RPSAP6 EEF1DP3 RP11-295H24.3 OR6U2P BMS1P21 OR5AK2 ZNF345 UBE2L2 GPR79P SPINK7
OR6E1P RSU1P3 RP11-741G21.1 RP11-697N18.3 RP11-84A14.6 RP11-403I13.9 MRPS31P4 RP11-128B16.5 RP11-885B4.2 VPS11 RP11-342A23.1 HSFY2 RP11-475I24.9 RP11-98L12.2 RP13-210D15.4 RP11-212P7.1 RP3-465N24.5 HCG22 PRPF18 XX-FW81066F1.2 RP11-69H7.2 RP4-777O23.3 AC007228.8 CTD-2547E10.6 FAM25A
LINC01347 AC005779.2 CCPG1 SUGT1P1 RPL23AP52 SLC25A52 MRPS31P5 AC093642.5 RP11-15B24.3 RP11-23J9.7 PARG RP11-508N22.9 RP5-937E21.8 ZNF718 PGBD4P3 ADAD2 CD99P1 OR6M3P ANO5 MUC22 FAM91A3P ST13P5 RPL23AP11 PSPC1P1 PFN1P4
RP11-343C2.7 GLUD1P2 SHQ1 RP11-10G12.2 SETMAR RP11-643G16.4 OFD1P6Y SCGB1A1 NBPF5P PPP1R2P2 TRIM26BP ANTXRLP1 RBM8B H3P4 BMS1P7 HNRNPA1P68 RP11-74C1.2 ST3GAL1P1 AC009120.3 GLUD1P6 FADS2B RP11-478C6.2 TMED11P CTD-2285G11.1 FAM238A
CFAP92 AL365273.1 GOLGA8M CTD-2313N18.7 RP4-614O4.11 ANKRD20A5P DIS3L2 ARMH4 MED28P7 RP11-214K3.25 RP11-505K9.4 SRP54-AS1 EIF4ENIF1 CLCA4 TRGV1 RP11-1221G12.2 SLC6A21P RP11-605P22.1 IMPA1P1 CALML3 PSMB3P2 RP11-236F9.2 TSSK1B FDPSP7 HMGN2P38
ESRRAP2 ASB15 AC018735.1 PFN1P6 CTD-2666L21.1 RP5-1173I20.1 AC000095.12 GJA9 SCAMP1 LDHAL6B GCSHP3 RP11-369J21.13 PGA5 RP11-346J10.2 RP11-25H11.1 ZNF705EP NUS1P2 RPL23AP51 SIGLEC22P ZFAT RPS21P4 ENPP7P4 ZFP92 OR5BK1P TIMM23B

Transcription factor: HMBOX1 (homeobox containing 1)
